# Dilatated internal auditory canal

Organism: Homo sapiens
Source: Human Phenotype Ontology gene annotations

The presence of a dilated inner part of external acoustic meatus.

Genes with this phenotype in their diseases (3):
- EYA1 (EYA transcriptional coactivator and phosphatase 1): branchiootic syndrome 1 (OMIM:602588); branchiootorenal syndrome 1 (OMIM:113650)
- SIX1 (SIX homeobox 1): branchiootorenal syndrome 1 (OMIM:113650)
- POU3F4 (POU class 3 homeobox 4): X-linked mixed hearing loss with perilymphatic gusher (OMIM:304400, 4/4); Xq21 microdeletion syndrome (ORPHA:1435, frequent)

Identifier: HP:0004458
Synonyms: Bulbous internal auditory canal; Enlarged internal auditory canal
Parent terms: is a Abnormality of the internal auditory canal
